lipopolysaccharide transport
Macaca mulatta, Gene Ontology annotations

The directed movement of lipopolysaccharides into, out of or within a cell, or between cells, by means of some agent such as a transporter or pore. A lipopolysaccharide is any of a group of related, structurally complex components of the outer membrane of Gram-negative bacteria. Lipopolysaccharides consist three covalently linked regions, lipid A, core oligosaccharide, and an O side chain. Lipid A is responsible for the toxicity of the lipopolysaccharide.

Identifier: GO:0015920
Synonyms: LPS transport
Parent terms: is a lipid transport; is a carbohydrate derivative transport
Aspect: biological process
Evidence codes: IEA electronic annotation

Genes annotated directly (2):
- LBP (lipopolysaccharide binding protein): involved in, IEA
- SCARB1 (scavenger receptor class B member 1): involved in, IEA
